Lymphoma_Chin09_67genes
Homo sapiens, GeneSigDB

Table 2 mRNAs upregulated at least 10-fold in BJAB-RELDTAD1 cells Abbreviations: ABC  activated B-cell subtype; NF-kB  nuclear factor-kB.
aABC gene refers to a gene classified as being overexpressed in ABC-DLBCL (Alizadeh et al.  2000; Shipp et al.  2002; Wright et al.  2003;
Feuerhake et al.  2005; Ngo et al.  2006).
bNF-kB targets are obtained from www.nf-kb.org.

Tissue: Lymphoma
Study organism: Human
Platform: Agilent_HumanGenome
Source paper: PMID 19377508, Table21

Genes (46):
DMD, SPATA16, FSTL5, KIF26B, NFAM1, SERPINB10, NCAM2, CLIC2, SOCS2, CCL17, DEPP1, MLPH, PTPN3, KCNMB1, ESR1, EPB41L4B, ZBTB32, ACKR3, ADAMDEC1, TPCN2, SERTAD4, BDKRB1, PTGER4, VCAM1, ZC3H12C,
BCL2, CCL22, CAVIN2, ST8SIA6, MARCKS, CD44, CAMK4, PLD1, IRF4, REL, PTPRN2, SEMA3A, MNDA, INPP4B, SERTAD4-AS1, SGPP2, MSR1, CX3CL1, PCOLCE2, FBLN1, GFRA1
